uterine fibroid
Drosophila melanogaster, Alliance of Genome Resources disease annotations

An uterine benign neoplasm derived from the smooth muscle layer of the uterus.

Identifier: DOID:13223
Synonyms: leiomyoma of corpus uteri; plexiform leiomyoma; UL; uterine fibroids; uterine leiomyoma; uterus fibroma
Parent terms: is a fibroma; is a uterine benign neoplasm; is a leiomyoma
Child terms with annotated genes: subserous uterine fibroid (1)
Evidence codes: IEA electronic annotation

Associated genes (17):
- Ama (Amalgam): marker via orthology, IEA based on NTM (Hsa)
- chico (chico): marker via orthology, IEA based on IRS1 (Hsa)
- Col4a1 (Collagen type IV alpha 1): marker via orthology, IEA based on COL4A1 (Hsa), COL4A2 (Hsa)
- DIP-alpha (Dpr-interacting protein alpha): marker via orthology, IEA based on NTM (Hsa)
- DIP-beta (Dpr-interacting protein beta): marker via orthology, IEA based on NTM (Hsa)
- DIP-epsilon (Dpr-interacting protein epsilon): marker via orthology, IEA based on NTM (Hsa)
- DIP-eta (Dpr-interacting protein eta): marker via orthology, IEA based on NTM (Hsa)
- DIP-gamma (Dpr-interacting protein gamma): marker via orthology, IEA based on NTM (Hsa)
- DIP-iota (Dpr-interacting protein iota): marker via orthology, IEA based on NTM (Hsa)
- DIP-kappa (Dpr-interacting protein kappa): marker via orthology, IEA based on NTM (Hsa)
- DIP-lambda (Dpr-interacting protein lambda): marker via orthology, IEA based on NTM (Hsa)
- DIP-theta (Dpr-interacting protein theta): marker via orthology, IEA based on NTM (Hsa)
- DIP-zeta (Dpr-interacting protein zeta): marker via orthology, IEA based on NTM (Hsa)
- gig (gigas): implicated via orthology, IEA based on Tsc2 (Mmu)
- gw (gawky): implicated via orthology, IEA based on TNRC6B (Hsa)
- Nuak (Nuak family kinase): implicated via orthology, IEA based on NUAK1 (Hsa)
- vkg (viking): marker via orthology, IEA based on COL4A1 (Hsa)
